Organism: Homo sapiens
Source: Harmonizome dataset Pathway Commons Protein-Protein Interactions
Set type: interacting protein
Association: protein-protein associations from low-throughput or high-throughput protein-protein interaction data
Measurement: association by data aggregation

Genes (104):
AHNAK, AIFM1, ANO5, ANXA1, ANXA2, AP1B1, AP1M2, AP2A1, AP2A2, AP2B1, AP2M1, AP2S1, APOB, APP, ARMC8, ATP2A2, ATP2B4, ATP5F1A, AURKA, B2M, BAIAP2, CANX, CDC37, CDH1, COL17A1,
CSTA, CTNNA1, CTNNA2, CTNNB1, CTNND1, DBR1, DNAJA1, DNAJB1, DNAJB11, EGFR, EIF3D, ELAVL1, ERBB2, ERBB3, GRB2, GRB7, GSTT1, H1-10, H2AC1, HLA-A, HLA-B, HNF4A, HNRNPH1, HNRNPH2, HSP90AA1,
HSP90AB1, HSPA2, HSPA4, HSPA4L, HSPA5, HSPA8, HSPA9, HSPB1, ITGB4, KRTAP4-12, MASP1, MDFI, MET, MRPS14, MRPS17, MRPS23, MRPS27, MRPS28, NELL1, PABPC4, PIK3CA, PIK3CB, PIK3R1, PIK3R2, PIK3R3,
PLSCR1, PTCD3, PTPRD, PTPRF, RAE1, RBM25, RPL14, RPL17, RPS15, RPS26P11, S100A10, SERAC1, SERPINB4, SFN, SFPQ, SGPL1, SHC1, SLC3A2, SLC7A5, SPRR1A, SSR1, SUMO1, SUSD1, TUBA4A, TUFM,
UBC, VPS13A, XRN2, YTHDF1

Gene list: PHLDA1
pleckstrin homology-like domain, family A, member 1. This gene encodes an evolutionarily conserved proline-histidine rich nuclear protein. The encoded protein may play an important role in the anti-apoptotic effects of insulin-like growth factor-1. [provided by RefSeq, Jul 2008] (NCBI Entrez Gene Database, 22822)
Link: http://www.ncbi.nlm.nih.gov/gene/22822
